Relations of Homo sapiens PPIL6 in curated interaction databases, through Pathway Commons

PPIL6 interacts with APPBP2 (IntAct/BioGRID) [PMID 32296183]; BAG4 (IntAct/BioGRID) [PMID 32296183]; BIVM (IntAct/BioGRID) [PMID 32296183]; RNF123 (BioGRID) [PMID 29676528]; SORBS3 (IntAct/BioGRID) [PMID 32296183].